Cell type: Epithelial cell, Ovarian cortex
Species: Homo sapiens
Database: CellMarker 2.0
Cell Ontology: CL:0000066
Papers: TRP channel expression correlates with the epithelial-mesenchymal transition and high-risk endometrial carcinoma. Cellular and molecular life sciences : CMLS 2021 (PMID 34936030)
Tissue: Ovarian cortex
Condition: normal

Marker genes (4):
- CDH1 (cadherin 1): experiment (PMID 34936030)
- EPCAM (epithelial cell adhesion molecule): experiment (PMID 34936030)
- KRT18 (keratin 18): experiment (PMID 34936030)
- MMP7 (matrix metallopeptidase 7): experiment (PMID 34936030)
